acyl-CoA hydrolase activity
Rattus norvegicus, Gene Ontology annotations

Catalysis of the reaction: an acyl-CoA + H2O = a carboxylate + CoA + H+.

Identifier: GO:0016289
Parent terms: is a thiolester hydrolase activity; is a deacylase activity
Child terms with annotated genes: acetyl-CoA hydrolase activity (5); succinyl-CoA hydrolase activity (2); choloyl-CoA hydrolase activity (2); acetoacetyl-CoA hydrolase activity (1); fatty acyl-CoA hydrolase activity (31); hydroxymethylglutaryl-CoA hydrolase activity (1)
Aspect: molecular function
Evidence codes: IEA electronic annotation; ISO sequence orthology

Genes annotated directly (3):
- Baat (bile acid CoA:amino acid N-acyltransferase): enables, IEA
- Acot8 (acyl-CoA thioesterase 8): enables, IEA
- Clybl (citramalyl-CoA lyase): enables, IEA; ISO

Further genes annotated to more specific terms (30):
Abcd1 Abcd2 Abcd3 Acaa2 Acat2l1 Acnat2 Acot1 Acot11 Acot12 Acot13 Acot2 Acot3 Acot4 Acot5 Acot7 Acot9 Acsbg2 Cln5 Desi1 Desi2 Hadha Hibch Hnf4a Mblac2 Olah
Pla2g6 Ppt1 Ppt2 Them4 Them5
